Organism: Homo sapiens
Source: Enrichr library Azimuth 2023
Set type: marker genes of a cell type
Resource: https://azimuth.hubmapconsortium.org/

Genes (9):
ALDH1A2, LINC01435, SYNE1, PAWR, FRMD4A, PDE1A, RHEX, CFH, SLC4A11

Set: Kidney-L1-Parietal Epithelial
